Dentate gyrus granule cell, Brain
Homo sapiens, CellMarker 2.0

Papers: Human brain region-specific variably methylated regions are enriched for heritability of distinct neuropsychiatric traits. Genome biology 2021 (PMID 33888138)
Tissue: Brain
Condition: normal

Marker genes (1):
- PROX1 (prospero homeobox 1): review (PMID 33888138)
